Organism: Homo sapiens
Source: ChEA3 tissue library, breast
Content: genes co-expressed with the factor in samples of this tissue

Co-expressed genes (300):
DGKG, SMPD4P1, HDIP1, RP11-641A6.8, SLC25A6P1, ARF1P3, OR1S2, RP11-767C4.1, RP11-336N8.2, GPC5, RP4-593M8.1, GRAP2, SLC29A4P1, TRBV5-4, RAB6B, PHOX2A, USP17L5, SRRM4, ZNF536, GLRA4, ARMC3, BTK, GPHB5, TRBV7-2, AGBL5,
HSD3BP1, CABP5, CD40, GATA1, TLK1, OR13J1, HGD, ENPP7P10, EGLN1P1, TMEM35A, CYCSP44, ZNRF4, PXT1, RP5-1042K10.12, NDUFA5, GP6, PPBPP2, OST4, SNX18P9, PLA2G12A, ANKRD55, ZMYND12, ENKUR, RP11-374M1.10, TNFSF4,
PTP4A2P2, OR14L1, PPP2R2B, P2RY12, ATP6V1E1P1, AC007906.1, NCBP2L, CXCR2P1, MLH3, RPL23AP37, AC114783.1, ACCSL, GNG8, CD300C, HTR2A, KRTAP10-12, MTRNR2L7, DOC2GP, ZNF438, NEXN, TM6SF1, SLC25A47P1, RGS6, RP11-1180F24.1, PF4,
TLR5, BEND2, BPIFB3, ADGRB2, HEMGN, SLFN14, ACRBP, MORC1, RP11-158C21.2, RP11-142C4.5, WHAMMP2, LYPLAL1, VN1R110P, SUCNR1, RABGAP1L, RRM2P3, ANKDD1B, DAPP1, RP11-578F21.9, CELA1, REM2, NAT8B, EFHC2, CARD16, MAP3K7CL,
AL078584.1, SPANXN4, C2orf68, KCNT2, GLYATL1P2, FKBP4P7, DDX11L1, SH3BGRL2, RP11-350E12.5, MAX, PRH1, NIFKP3, DDX11L2, BANK1, SLC22A11, TRPC2, RPL12P45, KCNV2, RP11-139E19.2, CYCSP40, MYO1H, ACTL7A, IL27, FAM81B, PKHD1L1,
H1-7, RPL30P6, RP11-643N23.2, GAB3, LCN8, HTR1A, RP11-113D6.3, TAL1, PGBD4P1, GSTA6P, RP6-29D12.2, CLEC1B, CTD-2195M18.2, MEIS1, TRIM40, RABGEF1, RARRES2P4, FKBP4P8, C9orf152, RGS18, FTLP16, WBP1LP11, SCGB1C1, GP1BA, LETM1P2,
CHCHD4P5, OR6C75, TSEN15P3, OR2J3, OR5F2P, FGD2, PITX3, SLC6A18, LY6G6F, AC016696.1, MED12L, RP11-12D5.3, RP11-457P14.6, DDX11L10, SOBP, PLEKHA8P1, RP11-347H15.6, CAPZA2, CCDC175, LIPC, TOMM22P3, NAP1L4P2, OR10B1P, PIP4P2, IFNA5,
PRSS3P5, SYF2P1, CTD-2571E19.3, IGHV3-54, AC006326.3, RP11-788A1.1, ZACNP1, ASB8, NFE2, CTBP2P3, GLYATL1P1, RPL12P40, NT5M, PPY, KRTAP12-4, RP5-1014O16.1, CMTM5, TEX13D, DEFT1P, KRTAP9-12P, E2F6P4, RP11-758I14.2, CFL1P8, OR7E97P, GP5,
SDHCP1, SLC66A2P1, JPH3, SPX, HBQ1, RP1-144C9.2, LOXHD1, RP11-566K19.8, OR7H1P, PRR29, OR6L1P, RP4-620E11.5, GFI1B, RPL17P35, SOX21, RPL23AP3, DDX11L9, DCLRE1A, TRBV28, DDX11L16, RP11-368M16.6, ZNF542P, AC006116.27, OR7A10, ALOX12,
TRGV5P, KRT3, PTCRA, RP11-136I13.1, CLIC4P3, PSMA3P1, ERVW-2, GUCY1B1, CFAP57, P2RY1, RPL6P2, PVALB, RP11-320P11.1, RP4-673D20.3, HACD4, RAB37, SCLT1, OR10H5, AF146191.1, CD226, TRBV7-5, RP11-328P23.2, SCRT1, EFCAB13, OR51A5P,
HMGN2P21, RP11-639F1.3, RP11-142C4.4, NT5C3A, TMEM140, KRT18P14, DNM3, TRIM58, RP11-578C11.2, MTND4P8, SVIP, RP5-1055C14.6, MFAP3L, SLC5A11, OR14K1, MYBPC3, OR2B2, GEMIN8P3, MFSD2B, RP11-335G20.7, PRM3, GS1-388B5.3, GNAZ, PAICSP2, GSTM2P1,
SNAP23, ATP5MC2P1, MARCHF2, RGS10, RNF212B, CNN2P1, EGF, TSEN2P1, OR2B6, MYCT1, PRM2, TEX44, ZNF271P, CFAP161, OR5M3, MPP1, RPL23AP83, AC005255.6, GP9, BIN2, H2AC6, PLCL1, GK2, KIR2DS4, KRT35

Transcription factor: CXXC4 (CXXC finger protein 4)
